Transcription factor: ZNF254 (zinc finger protein 254)
Species: Homo sapiens
Database: ChEA3 tissue library, fibroblast
Content: genes co-expressed with the factor in samples of this tissue

Co-expressed genes (300):
NANOG JMJD1C ZMYM2 RAB19 FHIP1A ADGRV1 RP11-472F14.4 TET1 WNK3 GRK3 FAM169A GCNT2 LCK PRSS44P CXADR FNBP1L RP11-255H23.2 ZNF678 GDAP1L1 USP44 SOX3 P2RY1 GRB7 GRID2 ZNF43
PROKR1 H2BC6 LRFN2 IGF2BP1 TC2N ALMS1 PCDHAC1 KCNG3 CECR2 SORL1 ZNF525 TPTE2P2 STRBP GAB4 CTC-327F10.1 VASH2 LRBA POU2F1 GABRB3 HTR2C DCP2 PREX2 ZNF121 FAM220CP JARID2
SETP5 ARL5B F11R TRIM71 LIN28B ZNF462 BEND4 LRRTM4 RAB11FIP4 ATF7IP SCRT2 FZD3 ZNF681 SACK1F KDM5B TEX15 ATCAY KDM6A SALL4 PROKR2 H1-6 B3GAT1 ADD2 ESRP1 SINHCAF
ACVR2B VWDE BRWD3 CHD7 TRIM24 HNRNPLP2 SALL2 MDN1 MYCN ZFP42 MEMO1P4 TTC9 HOMER1 RBM47 CAMKV RP5-875O13.7 PROM1 PRKX SNRPN CCNB1IP1 GULP1 BANK1 CCDC88C CORO2A HNRNPA1P12
ZNF708 RP11-2G1.2 FHDC1 IQGAP2 ZNF850 ZNF732 ZNF92 KIF21B N4BP2 MBTD1 ADCY1 ARFGEF1 ADGRF3 HES3 CXorf65 PANK1 PHLPP1 AASS ZSCAN2 ZBTB39 PPP1R16B JADE1 PAIP2B MYSM1 PDE7A
FREM2 IL17RD CBLC RESF1 TUNAR LIN28A PCDH11X LRIG2 AIF1L CCNG1 HIGD1AP6 NELL2 PCNPP4 RP11-15H20.2 NFE2L3 PHF21B RNF138P1 DNAJA1P6 ARFGEF3 PRKCQ H2BC7 RABGAP1L PLEKHH1 ZBTB37 BRWD1
CHRNA6 MRPS18AP1 SYT13 VCY VCY1B USP9X CACNA1B SYNE2 GLDC RP11-701H24.9 ARID3B TMEM151B ZNF519 NKAIN1 RYR2 HMGCR NR6A1 SMPDL3B NAP1L1P2 GPBP1 DGKK MAL2 CRIPTO YY1P1 RALGPS1
HTR7 DLG3 ZNF551 LRRC8B GALNT8 PCDHA12 TUBB2B TDRP ZNF826P BMPR1A MED12L L1TD1 SYN3 RIMS4 TIGD1 HOOK1 CD24 PIM2 EIF4A2 ZNF398 NSUN7 PTCD3 FGFR2 CRIP3 POLR3G
BNIP3P9 KLKB1 IGF2BP3 MAP7 NPM1P14 MAP3K9 STK26 ZNF480 GLT1D1 ZDHHC22 ADCY2 SLC7A3 SLCO1A2 ADAM22 BPTF CNMD EPHA1 SET RBM22P4 TMEM132B BNIP3P22 GPRIN2 RPS12P15 ALG1L1P SYT2
ZNF770 PKIB FGFR4 RAB3IP RP11-39H3.1 CCND2 TERF1 EPB41 RP5-862P8.2 UBN2 RP11-419C19.3 CDS1 IGSF9B N4BP3 SCG3 DUSP16 PCDHA11 FAT3 SMIM24 ZNF483 EPB41L4B RASL11B ZNF107 CTC-518B2.8 MATR3
RBM12B VRTN HNRNPA1P73 NSD1 ZNF93 UGT8 CALN1 FRG2MP PHIP ZNF738 ZNF138 ZNF253 ATP1A3 SEPTIN3 GALNT17 PLCH1 B3GALT1 DENND1C PRR23B PPM1E ZNF724 KDF1 HNRNPC NUFIP2 LRRN1
SEMA6A ANAPC1 SEPHS1 CGNL1 KLHL23 USP28 OR1R1 PLEKHG4B PHC1 ZNF195 XKR7 CCDC141 MYEF2 SMG1P1 KDR PCDHA10 ZFP14 MTRNR2L11 HLA-DOA RBM15 CHEK2 COBL PLA2G3 ZNF587 RP11-313J2.1
